# Cerebellar hypoplasia

Organism: Homo sapiens
Source: Enrichr library Rare Diseases AutoRIF ARCHS4 Predictions
Set type: genes associated with a disease
Resource: https://amp.pharm.mssm.edu/geneshot/

Genes (200):
ACAP3, ACTG1, ACTR1A, ADD2, ADGRL1, AGAP1, AGPAT4, AKAP6, ANK2, ANKFY1, ANKRD13B, AP2B1, APBA2, APBB1, APLP1, APP, ARHGAP21, ARHGAP33, ARHGAP35, ATAT1, ATCAY, ATP6V0A1, ATP9A, B3GAT1, B4GALNT4,
BLCAP, BRSK2, C14orf132, CADM4, CDC42BPB, CDK5R1, CELF3, CELSR2, CELSR3, CEP170, CHD4, CHD7, CKAP5, CLASP1, CLASP2, CLIP2, CLIP3, CLSTN3, CORO2B, CRMP1, CSNK1E, CTB-50L17.10, CTIF, CTNNA2, CYTH2,
DBN1, DCC, DCHS1, DCLK1, DCLK2, DCTN1, DDB1, DNER, DPYSL3, DPYSL4, DPYSL5, DRAXIN, DYNC1H1, DYNC1LI2, ELAVL3, ELAVL4, ENO2, EXOC7, EXTL3, FAM168A, FAM171A2, FAM219A, FEZ1, FNBP1L, FXYD6,
GAP43, GDI1, GNAO1, GPC2, GPRIN1, GRIA1, GSK3B, GTF2I, GTF3C1, HECTD4, HERC2, HSDL1, HUWE1, ILF3, INA, ITSN1, KALRN, KCNQ2, KIAA1549, KIAA1549L, KIDINS220, KIF1A, KIF1B, KIF21A, KIF3A,
KIF3C, KIF5C, KLC1, KLC2, L1CAM, LLGL1, LSS, MAGED4B, MAP1B, MAP2, MAP4, MAP4K4, MAP6, MAPT, MARCKSL1, MAST1, MATCAP1, MEGF8, MICAL3, MLLT11, MTCL1, MTCL2, MVB12B, MYH10, NACAD,
NCAM1, NDRG4, NEO1, NFASC, NGRN, NLGN2, NMNAT2, NRCAM, NREP, NRXN1, NSD2, NSG1, NSG2, NYAP1, PCBP4, PCDHGB6, PLXNA1, PLXNA3, PNMA1, PNMA2, PNMA8A, PODXL2, POU3F3, PPFIA2, PPFIA3,
PRPF8, PRR36, PRRC2B, PSD2, PTPRD, PTPRS, RAB3A, RBFOX2, ROBO1, RP3-403A15.5, RTN1, RUFY3, RUSC2, SBK1, SCRN1, SEPTIN3, SEZ6L2, SLC22A17, SLC4A8, SMARCA4, SMARCC2, SPAG9, SPTAN1, SREBF2, SRGAP3,
ST8SIA2, STMN2, STMN4, STOX2, STXBP1, SV2A, SYT11, TAGLN3, TCAF1, TMEM59L, TNKS, TNPO2, TRIM2, TTC3, TUBA1A, TUBB, TUBB2A, TUBB2B, TUBB3, UBA1, UCHL1, USP11, USP22, YLPM1, ZC3H7B
